Organism: Homo sapiens
Source: Enrichr library Rummagene transcription factors
Set type: gene sets mined from supplementary tables of open-access papers
Resource: https://rummagene.com/

Genes (43):
RHOA, QKI, PRSS3, RET, RECQL4, PRF1, ROS1, RAD51C, PTPN11, RAC3, RAD50, PTPN13, PTK2, PRDM1, RASGEF1A, RELN, RUNX1T1, PRKACA, PRSS2, PTCH1, PTPRD, RAD51B, RB1, RAD51, PPP2R1A,
RAD54L, RARA, RAC1, PRKCI, RARG, PRKAR1A, SBDS, RICTOR, RAF1, RUNX1, RPTOR, PRKDC, RAD51D, PRSS1, PTEN, RNF43, RRM1, PRSS3P2

Gene set: PMC9054482-1498053.f1.docx-3-PPARD PPARD
Study: PMC9054482
